medial floor plate
Danio rerio, FishEnrichr library Phenotype GeneRIF Predicted zscore

Set type: genes predicted for the term from their co-expression with genes already linked to it

Genes (109):
nucleolin, zic2b, fgf3, brd2a, gsc, has2, elavl1a, vrtn, sae1, asb11, dld, efnb2b, dpy30, bmp2b, sox11b, hspb1, ccnd1, etv4, nop10, foxa3, ctcf, wnt11, slc2a10, dkc1, fzd7b,
lft2, alcamb, ddx39ab, prdm14, aspm, her7, snai1a, pou5f3, ruvbl2, dhx16, snu13b, noto, foxi1, vangl2, nog1, smo, cyp26a1, slc43a1a, bms1, kif17, ezh2, cxcr4a, bmp4, dnaaf4, piwil1,
cfap53, ahi1, ddx27, etv5b, racgap1, nusap1, hes3, mych, rac1a, chrd, snw1, drc4, daw1, mespba, rbmx, chd7, gbx1, vox, apela, mttp, kri1, arf1, cdt1, sox3, smarca4a,
esco2, nipblb, pnn, hes6, tbx16l, akap12b, ift56, ttk, ssrp1a, ncaph, elavl2, dzip1, lft1, sall4, dmrt1, sycp1, cep72, sox32, hdac1, bmp7a, otx2a, id1, her1, pnrc2, tbxta,
cdc6, cart4, eve1, dvl2, stm, fbl, foxj1a, tdgf1, cdx4
